Organism: Rattus norvegicus
Source: Gene Ontology annotations
Aspect: biological process
Evidence codes: IEA electronic annotation; ISO sequence orthology

Genes annotated directly (4):
- Fcar (Fc alpha receptor): involved in, ISO
- Fcmr (Fc mu receptor): involved in, IEA
- Kit (KIT proto-oncogene receptor tyrosine kinase): involved in, IEA; ISO
- Pigr (polymeric immunoglobulin receptor): involved in, ISO

Further genes annotated to more specific terms (20):
Cd247, Cd33, Clec4d, Clec4e, Fcer1a, Fcer1g, Fcer2, Fcgr1a, Fcgr2a, Fcgr2b, Fcgr3a, Fcgrt, Fer, Ifng, Lck, LOC134481532, Myo1g, Nos2, Nr4a3, Oscar

GO term: Fc receptor signaling pathway
The series of molecular signals initiated by the binding of the Fc portion of an immunoglobulin to an Fc receptor on the surface of a target cell, and ending with the regulation of a downstream cellular process, e.g. transcription. The Fc portion of an immunoglobulin is its C-terminal constant region.
Identifier: GO:0038093
Synonyms: Fc receptor signalling pathway
Parent terms: is a immune response-regulating cell surface receptor signaling pathway
Child terms with annotated genes: Fc-gamma receptor signaling pathway (17); Fc-epsilon receptor signaling pathway (6)
